Set: mantle zone of POH
Species: Mus musculus
Database: Enrichr library Allen Brain Atlas
Set type: genes expressed above or below the brain average in a brain structure
Resource: http://www.brain-map.org/

Up-regulated or higher (301):
Hesx1, Spata9, Rnpc3, Fam53a, Gsta3, Gtf3c5, Cyp26a1, Wdr6, Derl3, Morn1, Peg10, Aadac, G6pc1, Cebpe, Tex28, Epo, Lrrc40, Or4k5, Smpd2, Lsm2, Ccnj, Spz1, Thsd1, Dnajb4, Anapc4,
Hoxa10, Tmem86a, Mbl2, Ifit1bl2, Plcb2, Ccnb1, SERPINA1, Ralb, Ncr1, Klhl15, Rab27b, Haus4, Slc4a1, Il17b, Rxfp3, Pcdh17, Avp, Ap4m1, Tubg2, Frmpd2, Pex7, Donson, Efna5, Cldn22, Zfp57,
Surf4, Slc5a2, Fkbp6, Eaf2, Eno4, Alppl2, Magohb, Cct6b, Trh, Cadm1, Slc67a1, Dppa4, Arl10, Ms4a5, Sigirr, Fmo1, Ssbp4, Galr1, Get1, Itgb6, Nfkbid, Rftn1, Mttp, Ecel1, Arr3,
P3h3, Chtf18, Ern1, Marcksl1, Sgcg, Zbtb5, Ints9, Erp29, Dcxr, Nr2f2, Rpl3l, Ctxn2, Nudcd2, Cd320, Fgd6, Ddx39b, Tcea1, Gpx3, Vax1, Prpsap1, Rgs10, Dnase2a, Camp, Fbxl4, Adam30,
Gal, Cwc15, Kprp, Gemin5, Jmjd8, Nipal4, Oxt, Gpr62, Lmo1, Rnase13, Tmem190, Nipsnap3a, Cln3, Rpa3, Adam28, Ltf, Sod3, Col2a1, Amacr, Cartpt, Magel2, KIAA1024L, Fezf1, Dlk1, Cxcl13,
Arhgap36, Plscr1, Podxl2, Arhgap27, Grik1, Ccn4, Ptpro, ZNF483, Entpd1, Sft2d2, Arl5b, Mesd, Cyb561d2, Usp11, C10ORF10, Hs6st2, Wdpcp, Cpa1, Epm2aip1, Mcm4, Trpc5, Phf5a, Gdpd2, Col9a2, Pmch,
Prmt2, Arl6, Otp, Colec11, Hook3, Aldoc, Scml4, Hdc, Ralgps2, Slc13a1, Eppin, HIST1H2BI, Tfap2e, Ssh1, Krt8, Hal, Aff4, Eef1b2, Cd99l2, Sell, Rbmx2, Rps21, Ulk3, Rtl3, Tex22,
Fstl5, Peli1, Pola1, Dlx1, Rhbdd2, Reg4, Tmem161b, Gnmt, Gpr101, Nupr1, Col15a1, Ppm1m, Rorb, Efhd1, Mknk1, Heatr6, Tmprss11d, Crim1, Il27ra, Rbbp6, Pcsk1n, Gpatch2, Ngb, N4bp2l1, Pacrgl,
Castor1, Blcap, Txndc11, Zcchc12, Dock6, Pcdh8, Tlx2, Gnl3l, Baiap3, REG1B, Pcdhgc3, Aga, Zdbf2, Sh3yl1, Mpg, Cnn2, Ece2, Gabrq, Slc5a11, Ly86, Scg2, Coq8b, Parp8, Akr1b10, Tlr9,
Mettl1, Esr1, Trim55, Ripk3, Stat5b, Catsperb, Nlrx1, Nnat, Pdik1l, Hsd17b13, C12ORF10, Scara5, Gpr22, Muc13, Rgs16, Atp13a4, Fbxo10, Fxyd4, Kiss1r, Map3k15, Slc25a24, Ndn, Grb10, Tmem176a, KIAA0895,
Impg1, Slc25a34, Hap1, Prpsap2, Slc6a11, Cdkn2c, Gabrg1, Vat1, Pgr, Ttc24, Ddx19b, Igf2bp1, Gad2, Heatr1, Nenf, Plpp2, Gpc3, Nts, Fxyd6, Mlc1, ZNF362, Qpct, Cd200, Kcnv2, Calcr,
C10ORF32, Art4, Txndc5, Adamts18, Rwdd2a, Slc17a2, Cybb, Tbc1d10c, Gpr50, B3galnt1, Itih3, Spink5, Odad4, Insl5, Tac2, Mpo, Ntrk1, Awat2, Xpc, Spint2, Pnoc, Slc6a18, SLC22A24, Txndc2, Syt10,
C17ORF58

Down-regulated or lower (300):
Abcb8, Abcg1, Acad11, Acer2, Actl6a, Adcy1, Agbl4, Agtpbp1, Apba1, Arhgef37, Arl6ip4, Arl8b, Asah2, Asap1, Atg12, Atg16l1, Atg9a, Atp5mg, Atp6v0a1, Atp6v1g1, Atp9b, Bace1, Bag5, Bicd2, Bin3,
Bud13, C11ORF87, C15ORF59, C18ORF32, C1ORF27, C4ORF19, C4ORF50, C6ORF106, C6ORF47, Cacng7, Cbx6, Cbx8, Ccdc43, Ccdc66, Ccdc88a, Ccdc91, Cd164l2, Cdh7, Cdk14, Cdk16, Cdk5, Celsr2, Cep43, Cerk, Chchd7,
Cibar1, Cog6, Cops5, Coq9, Coro1b, Cpeb1, Cpeb3, Ddx49, Dexi, Dhx16, Drg2, Dstyk, Ehd2, Ehd3, Ehmt2, Eif1ax, Eif2b3, EIF2S3, Eml4, Eno1, Epha8, Erf, Exoc6b, Fam131b, Farsa,
Fibcd1, Foxk2, Galnt9, Gbf1, Glrx5, Glt1d1, Glt8d2, Gnal, Gnb5, Gopc, Gpr12, Gpr158, Gramd1b, Grb14, Gspt1, Gtf2a1, Gtpbp1, Gtpbp2, Gucy1a2, Hadha, Hccs, Hcfc1r1, Hdac1, Hdac9, Hephl1,
Hexa, Hkdc1, Cpd, Iffo1, Ift88, Igf1r, Impa1, Inhbb, Inpp4a, Ints6l, Ipo7, Irag2, Jrkl, Kansl1l, Katnb1, Kazald1, Kcnj11, Kcnj3, Kcnma1, Kcnn1, Khdc4, KIAA1217, Kif1c, Kmt5a, Kpna2,
Krt222, Krt73, Krt77, L3mbtl4, Lamtor3, Larp4, Larp6, Lrig2, Lrp12, Lrrc4, Lrrfip1, Lypla1, Mafg, Bap1, Man2a1, Map1lc3a, Mapk13, Mapk8, Mark1, Med24, Med4, Mfap3l, Mgat3, Mgat5, Mipol1,
Mix23, Mllt6, Mlx, Mlxip, Mon1a, Mrpl13, Mrpl3, Mtch2, Mthfd2l, Mtrex, Mybphl, Mylk3, Naaladl2, Napg, Ncapd3, Ncoa1, Ndc80, Ndufa3, Nek1, Nfib, Nfic, Nkiras1, Nlrp4e, Notch1, Nphp4,
Nrcam, Nrk, Nsmce2, Ntng2, Nuak2, Or8d4, P2rx4, Pacsin3, Paip1, Patj, Pcdhb8, Pde7a, Pdhx, Pfn1, Pgs1, Pih1d1, Pitrm1, Pls1, Polg, Polr3a, Ppm1b, Ppm1h, Ppp1r3d, Prdm15, Prdm2,
Prrt3, Psmc1, Ptcd3, Pthlh, Ptk7, Purg, Pygo2, Rab11fip5, Rab3ip, Rabep1, Rad52, Ralgapa1, Ralgapa2, Rapgef5, Rbl2, Rcbtb1, Rgs7bp, Rims1, Rims4, Rnf166, Rpa1, Rpgrip1, Rpp14, Rps6ka3, Ruvbl1,
Rwdd1, Sae1, Sclt1, Scn4b, Scn8a, Scrt1, Sec23a, Selenoi, Septin5, Septin7, Serf2, Sgpl1, Sh3pxd2a, Siae, SIAH1, Siah2, Skic8, Slc25a26, Slc25a37, Slc25a40, Slc34a3, Slc45a1, Slc6a8, Slu7, Smad1,
Smc2, Smg6, Snf8, Soat1, Socs2, St3gal6, Stard10, Stk39, Suds3, Supv3l1, Sv2b, Syt7, Taf1b, Tbc1d9, Timm10, Tmem150c, Tmem184c, Tmem216, Tmem232, Tomm22, Traf2, Trak1, Trim23, Trim37, Ttc39b,
Uba3, Ube2g1, Ubxn8, Uevld, Ugcg, Ugt1a6a, Usp48, Usp5, Vax2, Vcpip1, Vps13a, Vps18, Wdr75, Wdtc1, Wwp1, Ypel4, Zc3h7b, Zfp212, Zfp382, Zfp608, Zfp62, Zkscan6, Zmat3, ZNF180, Zswim7
